Organism: Homo sapiens
Source: ChEA3 tissue library, osteoblast
Content: genes co-expressed with the factor in samples of this tissue

Co-expressed genes (299):
TRABD2A, CLIC6, SFRP1, SAMHD1, CNNM1, SAA2-SAA4, C1QTNF1, OTULINL, CPXM1, CD79B, IFI6, FGF20, LMTK3, TLE1P1, IDH2, IFITM1, STAT5B, SOD2, CASP1, CSF3, CLMN, PLCH1, PRSS59P, SLC27A2, CRABP1,
TMEM132A, ELF3, BATF2, AKR1B1, KCNIP3, DENND2D, CIMAP1B, CD82, IFIH1, BTN3A2, RP11-15E1.6, KCNJ8, GRTP1, RIPOR3, HLA-B, MYLKP1, IL15RA, BRINP2, CPT1C, SLC39A8, LY6E, SECTM1, KRT8P48, TMEM205, NFKBIA,
BAX, ALDH1A1, IRAK3, SIM1, AC114755.3, PDZK1IP1, ADH1B, C3, TCIM, ZNF519P3, ZNF385A, C22orf15, OSR2, BHLHE22, AGTRAP, CFAP126, SOD3, EPHB6, S1PR3, PLB1, RAB3D, SAA4, RP11-78F17.3, SLC22A4, TWIST2,
PRIMA1, OR7E4P, CHRDL1, GLUL, GPRC5B, GYPC, APCDD1, IFITM3, IL22RA1, F10, HSD11B1, NR1H3, ADM, ROM1, FOXF2, REXO1L2P, PLEKHA6, PKD1L2, SAA2, ACBD4, GUCY2D, CLDN7, RTP4, MEIS1, ABHD8,
MX2, PIDD1, TBX4, TTTY25P, FOXF1, SLC39A1, SORBS1, ISL2, HOXC13, MASP1, HSD17B1, SLC10A6, ADH1A, FAM167B, CXCL1, CTD-2576F9.1, HLA-C, RASL12, CH25H, TAP1, XXBAC-BPG246D15.9, GRK5, SEMA4D, PIM3, IL4I1,
RASL11B, SYNGR1, RASL11A, POU2AF3, OLFM4, APOD, SHC3, TRAF7, AADACL4, TBX5, SOCS1, ADCY3, RP5-875O13.6, ADAM33, LINC02572, PISD, SALL1, FUZ, ACVRL1, SYPL2, FBLN2, PRKG2, CYP7B1, RP11-589F5.4, TLE1,
CEBPB, TNFSF14, POM121L7P, CYB5A, ACADS, MREG, OAF, TYMP, OR7D4, MARCHF10, FCMR, GLDN, CHST7, TRIM69, CYP19A1, OR13C2, ANO4, ETNK2, IRS2, ALPG, ASTN1, EIF4BP2, SAA1, RNF114, EIF4BP7,
RGL3, C16orf86, CDC42EP4, DAB1, NFKB2, PTK2B, SNX19P2, IL32, CLDN23, TNFAIP2, DNM1, IRF7, ADGRD1, NIPAL4, UBE2L6, CHRM2, FBLN1, CDC25B, MED29, EHMT2, TARS2, GRAPL, NAMPTP1, CEBPD, METTL25B,
GALNT15, CD7, TDRD10, BEX3, KRT38, EDNRB, HLA-H, GCH1, WNT2, STRA6, DKK1, TNFRSF10C, PF4V1, JADE2, SNCAIP, FLOT2, OR4D8P, SLC25A5P9, DAPK2, CIAO3, YPEL4, JAK3, CITED4, CLEC11A, HEXD,
STOM, TMOD1, ADRA1B, RARRES1, ATXN7L2, CP, NYNRIN, LGALS9, MCOLN2, MBL3P, GSDMD, PNPLA2, DGAT2, RGS2, RELB, CD1D, SERINC2, CFB, SLC25A28, SERPINB9, DHRS4, AC008132.13, OAS1, DHX58, AL078584.1,
FTH1P22, MSMP, DPT, ZNF219, RP11-111F16.2, CPXM2, ANKRD33, CMTM5, POM121L1P, SIPA1, SLC15A3, CLU, NFKBIE, DENND2A, UNC93B1, HLA-F, GBGT1, HDAC1, MAB21L1, COL7A1, CXCL6, C1R, PDK4, KCNQ3, SIRPAP1,
XPC, RP11-44N12.4, GRAMD1A, SHOX2, ST6GALNAC6, ZC3H3, POM121L3P, ACSS1, ZBTB16, FAXDC2, SULT1C2, TMCO4, TNIP1, CLUHP1, CTD-2230M5.3, DEFB129, KRTAP13-6P, MED15P4, NDUFA5P8, RP11-715L17.1, RPL7AP12, TIMM17BP1, TRIM51DP, HCG4P11

Transcription factor: TCF21 (transcription factor 21)
